Organism: Homo sapiens
Source: Probes & Drugs

Targets (14):
- ALDH1A1 (aldehyde dehydrogenase 1 family member A1): biochemical pActivity 4.55
- FTL (ferritin light chain): biochemical pActivity 4.9
- HBB (hemoglobin subunit beta): biochemical pActivity 4.5
- HPGD (15-hydroxyprostaglandin dehydrogenase): biochemical pActivity 5.05
- HSD17B10 (hydroxysteroid 17-beta dehydrogenase 10): biochemical pActivity 4.5
- HTT (huntingtin): biochemical pActivity 4.45
- IMPA1 (inositol monophosphatase 1): biochemical pActivity 7.2
- KDM4E (lysine demethylase 4E): biochemical pActivity 4.6
- KMT2A (lysine methyltransferase 2A): biochemical pActivity 4.85
- MAPK1 (mitogen-activated protein kinase 1): biochemical pActivity 5.5
- MAPT (microtubule associated protein tau): biochemical pActivity 4.92
- MEN1 (menin 1): biochemical pActivity 4.85
- PTPN11 (protein tyrosine phosphatase non-receptor type 11): biochemical pActivity 5.8
- REP: biochemical pActivity 5.56

Compound: AEC
